Set: Etoposide
Species: Homo sapiens
Database: Harmonizome dataset DrugBank Drug Targets
Description: A furonaphthodioxole that has formula C29H32O13. (Chemical Entities of Biological Interest Ontology, CHEBI_4911)
Link: http://www.drugbank.ca/drugs/DB00773
Set type: drug
Association: protein-drug associations by manual literature curation
Measurement: association by literature curation

Genes (16):
- ABCC1 (ATP binding cassette subfamily C member 1 (ABCC1 blood group))
- ABCC10 (ATP binding cassette subfamily C member 10)
- ABCC2 (ATP binding cassette subfamily C member 2)
- ABCC3 (ATP binding cassette subfamily C member 3)
- ABCC6 (ATP binding cassette subfamily C member 6)
- ABCG2 (ATP binding cassette subfamily G member 2 (JR blood group))
- CYP2C8 (cytochrome P450 family 2 subfamily C member 8)
- CYP2E1 (cytochrome P450 family 2 subfamily E member 1)
- CYP3A5 (cytochrome P450 family 3 subfamily A member 5)
- GSTP1 (glutathione S-transferase pi 1)
- GSTT1 (glutathione S-transferase theta 1)
- PTGS1 (prostaglandin-endoperoxide synthase 1)
- PTGS2 (prostaglandin-endoperoxide synthase 2)
- TOP2A (DNA topoisomerase II alpha)
- TOP2B (DNA topoisomerase II beta)
- UGT1A1 (UDP glucuronosyltransferase family 1 member A1)
